Organism: Sus scrofa
Source: Gene Ontology annotations
Aspect: biological process
Evidence codes: IEA electronic annotation; IMP mutant phenotype

Genes annotated directly (1):
- DDX3X (DEAD-box helicase 3 X-linked): involved in, IMP PMID:24380861

Genes annotated directly: involved in, IEA (4):
- PPP1R15A (protein phosphatase 1 regulatory subunit 15A)
- ZBED1 (zinc finger BED-type containing 1)
- SMC6 (structural maintenance of chromosomes 6)
- CCNK (cyclin K)

GO term: host-mediated suppression of viral genome replication
A process in which a host organism interferes with, inhibits or disrupts viral genome replication.
Identifier: GO:0044828
Synonyms: negative regulation by host of viral genome replication
Parent terms: is a host-mediated perturbation of viral process
Regulates: negatively regulates viral genome replication
